NONHSAG052449
Homo sapiens, miEAA, NPInter precursor

microRNAs (3):
hsa-mir-448, hsa-mir-6838, hsa-mir-150
